Organism: Rattus norvegicus
Source: Rat Genome Database disease ontology annotations
Further genes annotated only to more specific terms: 337
Evidence codes: ISO sequence orthology

Genes annotated directly (1):
- Ift122 (intraflagellar transport 122): ISO from CTD PMID:20493458

Disease: Spinal Curvatures
Deformities of the SPINE characterized by abnormal bending or flexure in the vertebral column. They may be bending forward (KYPHOSIS), backward (LORDOSIS), or sideway (SCOLIOSIS).
Identifier: DOID:9002608
Synonyms: Spinal Curvature
Parent terms: is a spinal disease; is a bone structure disease
Child terms with annotated genes: scoliosis (308); kyphosis (82); Camptocormia (3); Lordosis (2)
